PAPOLB (Homo sapiens): relations recorded in curated interaction databases

PAPOLB interacts with CSTF2 (BioGRID) [PMID 26344197]; CSTF3 (BioGRID) [PMID 26344197]; MTHFD1L (BioGRID) [PMID 26344197]; PABPC1 (BioGRID) [PMID 26344197]; TRIM67 (BioGRID) [PMID 36215168]; TTC38 (BioGRID) [PMID 26344197].